# Hypertension, Malignant

Organism: Homo sapiens
Source: Harmonizome dataset CTD Gene-Disease Associations
Set type: disease
Association: gene-disease associations by manual literature curation
Measurement: association by literature curation

Genes (32):
- REN (renin)
- AGT (angiotensinogen)
- CYP17A1 (cytochrome P450 family 17 subfamily A member 1)
- NPPA (natriuretic peptide A)
- EDN1 (endothelin 1)
- NPPB (natriuretic peptide B)
- BAX (BCL2 associated X, apoptosis regulator)
- NR3C2 (nuclear receptor subfamily 3 group C member 2)
- MYH7 (myosin heavy chain 7)
- BCL2 (BCL2 apoptosis regulator)
- VEGFA (vascular endothelial growth factor A)
- ACE (angiotensin I converting enzyme)
- NOS3 (nitric oxide synthase 3)
- IL6 (interleukin 6)
- SOD1 (superoxide dismutase 1)
- TNF (tumor necrosis factor)
- TGFB1 (transforming growth factor beta 1)
- MAPK3 (mitogen-activated protein kinase 3)
- ADRB1 (adrenoceptor beta 1)
- MAPK1 (mitogen-activated protein kinase 1)
- CAT (catalase)
- COL3A1 (collagen type III alpha 1 chain)
- SOD2 (superoxide dismutase 2)
- NOS2 (nitric oxide synthase 2)
- AGTR2 (angiotensin II receptor type 2)
- CASP3 (caspase 3)
- MYH6 (myosin heavy chain 6)
- CYP3A4 (cytochrome P450 family 3 subfamily A member 4)
- PTGS2 (prostaglandin-endoperoxide synthase 2)
- COL1A1 (collagen type I alpha 1 chain)
- IL1B (interleukin 1 beta)
- MMP9 (matrix metallopeptidase 9)

Link: http://ctdbase.org/detail.go?type=disease&acc=MESH:D006974
